lymphomaassociated
Homo sapiens, Harmonizome dataset GeneRIF Biological Term Annotations

Set type: biological term
Association: gene-biological term associations from literature-supported statements describing functions of genes
Measurement: association by literature curation

Genes (9):
ALK, CARD11, CXCL10, CXCL9, MYD88, PDCD1, TNFRSF13C, TRAF1, TRAF6
